Breast_Miller05_32genes
Homo sapiens, GeneSigDB

Fig. 1. The p53 signature is associated with p53 status in independent datasets. Clustergrams are oriented as outlined in Fig. 5. (A) Expression profiles of the Uppsala tumors segregated by the 32-gene signature. Unigene symbols and GenBank IDs are listed to the right. Expression profiles of the Uppsala tumors segregated by the 32-gene signature.

Tissue: Breast
Study organism: Human
Platform: Affymetrix human genome U133 (HG-U133A and HG-133B)
Source paper: PMID 16141321, Figure11

Genes (25):
- AFF3 (ALF transcription elongation factor 3)
- AGR2 (anterior gradient 2, protein disulphide isomerase family member)
- ANKRD30A (ankyrin repeat domain 30A)
- CACNG4 (calcium voltage-gated channel auxiliary subunit gamma 4)
- CDCA8 (cell division cycle associated 8)
- CHAD (chondroadherin)
- CYBRD1 (cytochrome b reductase 1)
- DACH1 (dachshund family transcription factor 1)
- DHRS2 (dehydrogenase/reductase 2)
- DNALI1 (dynein axonemal light intermediate chain 1)
- GBP5 (guanylate binding protein 5)
- GNL2 (G protein nucleolar 2)
- KCND3 (potassium voltage-gated channel subfamily D member 3)
- LRP2 (LDL receptor related protein 2)
- MLPH (melanophilin)
- MYBL2 (MYB proto-oncogene like 2)
- NCAPH (non-SMC condensin I complex subunit H)
- NPY1R (neuropeptide Y receptor Y1)
- PXMP4 (peroxisomal membrane protein 4)
- SCGB3A1 (secretoglobin family 3A member 1)
- SNTA1 (syntrophin alpha 1)
- STC2 (stanniocalcin 2)
- TFF1 (trefoil factor 1)
- TFF3 (trefoil factor 3)
- VASH2 (vasohibin 2)
